Organism: Rattus norvegicus
Source: Rat Genome Database disease ontology annotations
Evidence codes: ISO sequence orthology; ISS sequence or structural similarity

Genes annotated directly (1):
- Rs1 (retinoschisin 1): ISO from OMIM; ISO from ClinVar PMID:17031297; ISS from MouseDO

Disease: X-linked juvenile retinoschisis 1
A retinoschisis characterized by schisis (splitting) of the neural retina leading to reduced visual acuity in males due that has material basis in the RS1 gene on chromosome Xp22.
Identifier: DOID:0060763
Synonyms: congenital X-linked retinoschisis; juvenile retinoschisis, X chromosome-linked; RS1; X-linked juvenile retinoschisis; X-linked retinoschisis; XLRS
Parent terms: is a X-linked recessive disease; is a retinoschisis
